microRNA set: ANKRD52
Species: Homo sapiens
Database: miEAA, miRTarBase mature

microRNAs (132):
hsa-let-7b-5p, hsa-miR-106a-5p, hsa-miR-106b-5p, hsa-miR-1233-5p, hsa-miR-1249-5p, hsa-miR-130b-3p, hsa-miR-1321, hsa-miR-149-3p, hsa-miR-151a-3p, hsa-miR-17-5p, hsa-miR-1827, hsa-miR-18b-3p, hsa-miR-1908-5p, hsa-miR-19b-3p, hsa-miR-20a-5p, hsa-miR-20b-5p, hsa-miR-218-5p, hsa-miR-2682-3p, hsa-miR-26a-5p, hsa-miR-26b-5p, hsa-miR-27b-3p, hsa-miR-296-3p, hsa-miR-31-5p, hsa-miR-3127-3p, hsa-miR-3154,
hsa-miR-3157-3p, hsa-miR-3184-5p, hsa-miR-3185, hsa-miR-320a-3p, hsa-miR-331-3p, hsa-miR-339-5p, hsa-miR-33a-3p, hsa-miR-3609, hsa-miR-3612, hsa-miR-3689d, hsa-miR-371b-3p, hsa-miR-3911, hsa-miR-423-5p, hsa-miR-4271, hsa-miR-4278, hsa-miR-4279, hsa-miR-4300, hsa-miR-4434, hsa-miR-4462, hsa-miR-4510, hsa-miR-4516, hsa-miR-4531, hsa-miR-4640-5p, hsa-miR-4688, hsa-miR-4713-5p,
hsa-miR-4723-5p, hsa-miR-4725-3p, hsa-miR-4726-5p, hsa-miR-4728-5p, hsa-miR-4739, hsa-miR-4747-5p, hsa-miR-4755-3p, hsa-miR-4756-5p, hsa-miR-4781-5p, hsa-miR-4796-3p, hsa-miR-493-5p, hsa-miR-5009-3p, hsa-miR-5088-3p, hsa-miR-5196-5p, hsa-miR-519d-3p, hsa-miR-526b-3p, hsa-miR-541-3p, hsa-miR-543, hsa-miR-548ah-5p, hsa-miR-5586-3p, hsa-miR-5591-5p, hsa-miR-5698, hsa-miR-5703, hsa-miR-6085, hsa-miR-6090,
hsa-miR-6127, hsa-miR-6129, hsa-miR-6130, hsa-miR-6133, hsa-miR-6134, hsa-miR-625-5p, hsa-miR-629-3p, hsa-miR-650, hsa-miR-6512-3p, hsa-miR-6515-5p, hsa-miR-654-5p, hsa-miR-658, hsa-miR-663a, hsa-miR-6715b-3p, hsa-miR-6720-5p, hsa-miR-6726-5p, hsa-miR-6743-5p, hsa-miR-6756-3p, hsa-miR-6762-5p, hsa-miR-6770-5p, hsa-miR-6778-5p, hsa-miR-6780b-5p, hsa-miR-6781-3p, hsa-miR-6785-5p, hsa-miR-6787-5p,
hsa-miR-6789-5p, hsa-miR-6797-5p, hsa-miR-6799-5p, hsa-miR-6813-5p, hsa-miR-6819-3p, hsa-miR-6821-5p, hsa-miR-6825-5p, hsa-miR-6827-5p, hsa-miR-6845-5p, hsa-miR-6849-3p, hsa-miR-6851-5p, hsa-miR-6853-5p, hsa-miR-6867-3p, hsa-miR-6870-5p, hsa-miR-6877-3p, hsa-miR-6880-5p, hsa-miR-6883-5p, hsa-miR-7111-5p, hsa-miR-744-5p, hsa-miR-7515, hsa-miR-759, hsa-miR-766-3p, hsa-miR-7702, hsa-miR-7844-5p, hsa-miR-7846-3p,
hsa-miR-7847-3p, hsa-miR-877-3p, hsa-miR-885-3p, hsa-miR-920, hsa-miR-92b-3p, hsa-miR-93-5p, hsa-miR-9500
